Organism: Mus musculus
Source: Gene Ontology annotations
Aspect: biological process
Evidence codes: IEA electronic annotation; ISO sequence orthology; ISS sequence or structural similarity

Genes annotated directly (1):
- Mtm1 (X-linked myotubular myopathy gene 1): involved in, ISS; IEA; ISO

Further genes annotated to more specific terms (66):
Tmem39a Pip4k2a Atg7 Tbc1d12 Becn1 Ehmt2 Ppp3cb Tfeb Chek2 Snx4 Efnb1 Scfd1 Ralb Pip4k2c Grn Lrsam1 Pip4k2b Laptm4b Phf23 Ulk1 Irgm2 Trim32 Tbc1d14 Sh3glb1 Gabarap
Snx7 Spns1 Rab3gap1 Smcr8 Usp33 Fnip1 Irgm1 Mtor Ift88 Mcoln1 Rnf5 Tmem106b Atg2a Snx30 Rab3gap2 Fez1 Wdr45 Moap1 Wipi1 C9orf72 Ubqln2 Pink1 Igtp Elapor1 Mtmr3
Atm Ift20 Lrrk2 Ephb2 Sec22b Trex1 Flcn Rnf186 Anxa2 Rab1b Snx18 Sting1 Ywhaz Fez2 Pikfyve Nupr1

GO term: regulation of vacuole organization
Any process that modulates the frequency, rate or extent of a process involved in the formation, arrangement of constituent parts, or disassembly of a vacuole.
Identifier: GO:0044088
Synonyms: regulation of vacuole organisation
Parent terms: is a regulation of organelle organization
Regulates: regulates vacuole organization
Child terms with annotated genes: positive regulation of vacuole organization (33); regulation of lysosome organization (18); regulation of autophagosome assembly (50)
